deacylase activity
Saccharomyces cerevisiae S288C, Gene Ontology annotations

Catalysis of the reaction: R-CO-X + H2O = R-COOH + HX, hydrolysis of an acyl group or groups from a substrate molecule.

Identifier: GO:0160215
Parent terms: is a catalytic activity
Child terms with annotated genes: aminoacyl-tRNA deacylase activity (11); acyl-CoA hydrolase activity (5); deacetylase activity (18); NAD-dependent protein lysine deacylase activity (5)
Aspect: molecular function
Evidence codes: IBA biological aspect of ancestor

Genes annotated directly (1):
- BST1 (Bst1p): enables, IBA

Further genes annotated to more specific terms (34):
- ACH1 (acetyl-CoA hydrolase)
- ALA1 (alanine--tRNA ligase)
- ARC1 (Arc1p)
- ATF1 (alcohol O-acetyltransferase)
- CDA1 (chitin deacetylase CDA1)
- CDA2 (chitin deacetylase CDA2)
- CDC60 (leucine--tRNA ligase CDC60)
- DTD1 (D-tyrosyl-tRNA(Tyr) deacylase)
- EAT1 (putative hydrolase)
- EHD3 (mitochondrial 37S ribosomal protein mS47 EHD3)
- FRS2 (phenylalanine--tRNA ligase subunit alpha)
- GPI12 (N-acetylglucosaminylphosphatidylinositol deacetylase)
- HDA1 (histone deacetylase HDA1)
- HDA2 (Hda2p)
- HDA3 (Hda3p)
- HOS1 (histone deacetylase)
- HOS2 (histone deacetylase HOS2)
- HOS3 (histone deacetylase)
- HST1 (histone deacetylase HST1)
- HST2 (histone deacetylase HST2)
- HST3 (NAD-dependent histone deacetylase HST3)
- HST4 (NAD-dependent histone deacetylase HST4)
- ILS1 (isoleucine--tRNA ligase ILS1)
- ISM1 (isoleucine--tRNA ligase ISM1)
- NAM2 (leucine--tRNA ligase NAM2)
- RPD3 (histone deacetylase RPD3)
- RXT2 (Rxt2p)
- SAY1 (steryl deacetylase)
- SDS3 (Sds3p)
- SIR2 (NAD-dependent histone deacetylase SIR2)
- TES1 (palmitoyl-CoA hydrolase)
- VAS1 (valine--tRNA ligase)
- YHR020W (proline--tRNA ligase)
- YNL040W (putative alanine--tRNA ligase)
